Noonan syndrome 10
Mus musculus, Rat Genome Database disease ontology annotations

A Noonan syndrome that has material basis in heterozygous mutation in the LZTR1 gene on chromosome 22q11.

Identifier: DOID:0060588
Synonyms: AUTOSOMAL RECESSIVE NOONAN-LIKE SYNDROME DUE TO COMPOUND HETEROZYGOUS VARIANTS IN LZTR1; NS10
Parent terms: is a autosomal dominant disease; is a Noonan syndrome
Evidence codes: IAGP association of genotype and phenotype; ISO sequence orthology

Genes annotated directly (1):
- Lztr1 (leucine-zipper-like transcriptional regulator, 1): IAGP from MouseDO; ISO from OMIM; ISO from ClinVar PMID:16199547
